Organism: Mus musculus
Source: DoRothEA, low-confidence levels D and E
Confidence scale: A (highest, curated) to E (lowest, predicted from motifs or co-expression)

Confidence E, positive mode of regulation (278):
Adam33, Adamts15, Adamtsl4, Adcy5, Aebp1, Aldh1a2, Ank2, Anxa6, Arl4d, Arsi, Atp8b2, B4galnt1, Bgn, Bnc2, Boc, C1qtnf1, C1ra, C1rb, C1s1, C1s2, C2, C3, C4b, Cadm3, Calhm2,
Camk1, Cavin1, Cavin3, Ccdc8, Ccdc80, Ccl21a, Ccl21b, Ccl21c, Ccl21d, Ccn4, Ccn5, Cd248, Cd34, Cd81, Cd99l2, Cercam, Cfd, Chrdl1, Chrdl2, Clmp, Clu, Cnn1, Col12a1, Col15a1, Col16a1,
Col1a1, Col1a2, Col3a1, Col5a1, Col6a1, Col6a2, Col6a3, Col8a2, Colec12, Colgalt2, Coro2b, Csf1, Cxcl12, Cyp1b1, Dbn1, Dclk1, Dcn, Ddr2, Diras1, Dnm1, Dok5, Dpt, Dpysl2, Dpysl3, Ebf2,
Efemp1, Efemp2, Ehd2, Eln, Emilin1, Emp3, Ephb2, F10, Fam20c, Fam216a, Fam43b, Fbln1, Fbln2, Fbn1, Fbxl7, Fbxo17, Fez1, Fgf7, Fgfr1, Fkbp10, Flrt2, Fmod, Fn1, Foxc1, Foxc2,
Fstl1, Garem2, Gas1, Gas7, Gask1a, Gata6, Gdf10, Gdf6, Gfpt2, Gjc2, Gli2, Glipr1, Glipr2, Glp2r, Glt8d2, Gmds, Gpc3, Gpr173, Gria3, Gypc, Hhipl1, Hmcn2, Hspb7, Htra1, Iffo1,
Igf1, Igf2, Igfbp6, Igfbp7, Inmt, Islr, Kank2, Kcnip3, Kcnj12, Kcnk15, Lama4, Lamb1, Lbh, Lgals1, Lgi2, Lims2, Lmcd1, Lpar1, Lrp1, Lrrn4cl, Ltbp2, Ltbp4, Lum, Map1a, Marveld1,
Mcub, Medag, Meis2, Meis3, Meltf, Meox2, Mfap2, Mfap4, Mfap5, Mgp, Mmp16, Mmp2, Mmp23, Mn1, Mrgprf, Myh10, Myl6, Nacad, Ncs1, Ndn, Nfatc4, Ngfr, Nova1, Npr1, Nrsn2,
Ntn1, Ogn, Olfml3, Osr2, P3h3, Pcolce2, Pde1a, Pdgfrl, Pdlim4, Pdlim7, Pdpn, Phldb2, Phyhip, Pkdcc, Pla2g2a, Plac9, Plekha4, Pmp22, Pnma8b, Podn, Ppp1r14a, Praf2, Prdm6, Prg4, Prkd1,
Procr, Prrx1, Prrx2, Ptch2, Ptgfr, Ptgis, Ptgs1, Rab34, Rab3il1, Rarres1, Rcn1, Rcn3, Rflna, Rgs2, Rras, Rspo3, Runx1t1, S100a4, Scara3, Scara5, Scn1b, Scrg1, Sema3c, Serpinf1, Serping1,
Sfrp2, Sgce, Shc3, Six2, Slc1a7, Slit2, Slitrk2, Slitrk3, Slpi, Smoc2, Snai2, Sncg, Soat2, Sod3, Speg, Srpx, Ssc5d, St3gal2, Stmn3, Sulf1, Svep1, Syde1, Tafa5, Tbx18, Tgfb1i1,
Thrb, Thsd4, Timp1, Tmem176b, Tmem45a, Tmem45a2, Tnfaip8l3, Tnfsf12, Tnxb, Tpbg, Trabd2b, Tram2, Trp53i11, Trpv2, Tspan4, Twist1, Twist2, Uchl1, Vasp, Vwa1, Wnt2, Wt1, Xpnpep2, Zbtb7c, Zeb1,
Zfhx4, Zfp503, Zfpm2

Transcription factor: Osr1 (odd-skipped related transcription factor 1)
